PCDH9 (Homo sapiens): relations recorded in MSigDB transcription factor motif sets

PCDH9 has its expression controlled by AR; ATF4; CEBPA; DBP; DDIT3; ELF1; EN1; FOXA2; FOXF2; FOXM1; GATA1; GATA6; GTF2A1; GTF2A2; HNF1A; HOXA4; IRF1; JUN; LEF1; LMO2; MAFG; MAZ; MEF2A; MYB; MYOD1.
PCDH9 has its expression controlled by NFE2; NR3C1; PGR; REPIN1; SPI1; STAT5A; TLX2; UBP1; VSX1.